regulation of intrinsic apoptotic signaling pathway
Canis lupus familiaris, Gene Ontology annotations

Any process that modulates the frequency, rate or extent of intrinsic apoptotic signaling pathway.

Identifier: GO:2001242
Synonyms: regulation of intrinsic apoptotic pathway; regulation of intrinsic apoptotic signalling pathway; regulation of mitochondrial-mediated apoptotic pathway
Parent terms: is a regulation of intracellular signal transduction; is a regulation of apoptotic signaling pathway
Regulates: regulates intrinsic apoptotic signaling pathway
Child terms with annotated genes: regulation of oxidative stress-induced intrinsic apoptotic signaling pathway (16); regulation of intrinsic apoptotic signaling pathway in response to osmotic stress (2); regulation of intrinsic apoptotic signaling pathway in response to DNA damage (18); regulation of endoplasmic reticulum stress-induced intrinsic apoptotic signaling pathway (16); regulation of intrinsic apoptotic signaling pathway by p53 class mediator (12); regulation of hypoxia-induced intrinsic apoptotic signaling pathway (2); regulation of nitrosative stress-induced intrinsic apoptotic signaling pathway (1); negative regulation of intrinsic apoptotic signaling pathway (49); positive regulation of intrinsic apoptotic signaling pathway (25)
Aspect: biological process
Evidence codes: IBA biological aspect of ancestor; IEA electronic annotation

Genes annotated directly (4):
- PYCARD (PYD and CARD domain containing): involved in, IEA
- DAPK2 (death associated protein kinase 2): involved in, IEA
- CYLD (CYLD lysine 63 deubiquitinase): involved in, IBA; IEA
- PTPMT1 (protein tyrosine phosphatase mitochondrial 1): involved in, IEA

Further genes annotated to more specific terms (76):
- A0A8I3QT53
- ACKR3 (atypical chemokine receptor 3)
- ARHGEF2 (Rho/Rac guanine nucleotide exchange factor 2)
- ARMC10 (armadillo repeat containing 10)
- ATAD5 (ATPase family AAA domain containing 5)
- ATF4 (activating transcription factor 4)
- BAG5 (BAG cochaperone 5)
- BBC3 (BCL2 binding component 3)
- BCAP31 (B cell receptor associated protein 31)
- BCL2 (BCL2 apoptosis regulator)
- BCLAF1 (BCL2 associated transcription factor 1)
- BID (BH3 interacting domain death agonist)
- CAV1 (caveolin 1)
- CCAR2 (cell cycle and apoptosis regulator 2)
- CD74 (CD74 molecule)
- CDKN2D (cyclin dependent kinase inhibitor 2D)
- CLU (clusterin)
- CREB3 (cAMP responsive element binding protein 3)
- CTNNB1 (catenin beta 1)
- CXCL12 (C-X-C motif chemokine ligand 12)
- DDIAS (DNA damage induced apoptosis suppressor)
- DDIT3 (DNA damage inducible transcript 3)
- DNAJA1 (DnaJ heat shock protein family (Hsp40) member A1)
- EIF2AK3 (eukaryotic translation initiation factor 2 alpha kinase 3)
- ERP29 (endoplasmic reticulum protein 29)
- FBXW7 (F-box and WD repeat domain containing 7)
- FZD1 (frizzled class receptor 1)
- GSDME (gasdermin E)
- HERPUD1 (homocysteine inducible ER protein with ubiquitin like domain 1)
- HIF1A (hypoxia inducible factor 1 subunit alpha)
- HSF4 (heat shock transcription factor 4)
- HYOU1 (hypoxia up-regulated 1)
- IKBKG (inhibitor of nuclear factor kappa B kinase regulatory subunit gamma)
- KDM1A (lysine demethylase 1A)
- LCK (LCK proto-oncogene, Src family tyrosine kinase)
- LRRK2 (leucine rich repeat kinase 2)
- MAPK7 (mitogen-activated protein kinase 7)
- MARCHF7 (membrane associated ring-CH-type finger 7)
- MCL1 (MCL1 apoptosis regulator, BCL2 family member)
- MDM2 (MDM2 proto-oncogene)
- MDM4 (MDM4 regulator of p53)
- MIF (macrophage migration inhibitory factor)
- MMP9 (matrix metallopeptidase 9)
- MSX1 (msh homeobox 1)
- NACC2 (NACC family member 2)
- NCK1 (NCK adaptor protein 1)
- NCK2 (NCK adaptor protein 2)
- NFE2L2 (NFE2 like bZIP transcription factor 2)
- NHERF1 (NHERF family PDZ scaffold protein 1)
- NKX3-1 (NK3 homeobox 1)
- NME5 (NME/NM23 family member 5)
- NUPR1 (nuclear protein 1, transcriptional regulator)
- P4HB (prolyl 4-hydroxylase subunit beta)
- PARL (presenilin associated rhomboid like)
- PINK1 (PTEN induced kinase 1)
- PLEKHF1 (pleckstrin homology and FYVE domain containing 1)
- PMAIP1 (phorbol-12-myristate-13-acetate-induced protein 1)
- PPEF1 (protein phosphatase with EF-hand domain 1)
- PPIF (peptidylprolyl isomerase F)
- PRKN (parkin RBR E3 ubiquitin protein ligase)
- PTGER2 (prostaglandin E receptor 2)
- PTPN1 (protein tyrosine phosphatase non-receptor type 1)
- RNF183 (ring finger protein 183)
- RPS3 (ribosomal protein S3)
- SELENOS (selenoprotein S)
- SFRP2 (secreted frizzled related protein 2)
- SNAI1 (snail family transcriptional repressor 1)
- SNAI2 (snail family transcriptional repressor 2)
- SOD2 (superoxide dismutase 2)
- SYVN1 (synoviolin 1)
- TMEM161A (transmembrane protein 161A)
- TP53 (tumor protein p53)
- TP53BP1 (tumor protein p53 binding protein 1)
- TRIM32 (tripartite motif containing 32)
- WNT1 (Wnt family member 1)
- XBP1 (X-box binding protein 1)
